Histiocytosis
Homo sapiens, DisGeNET, all sources

UMLS: C0019618
Class: Neoplastic Process

Score 0.3 or more (1):
- SLC29A3 (solute carrier family 29 member 3)

Score 0.1 to 0.3 (2):
- BRAF (B-Raf proto-oncogene, serine/threonine kinase)
- IFNGR1 (interferon gamma receptor 1)

Score below 0.1, mostly text-mined (29):
ALK, MAP2K7, EPHB2, MAPK1, PTPRC, MAP2K1, MAP2K2, XIAP, ARAF, CD1A, CD68, CSF1R, HPRT1, IL6, KIF5B, POU6F1, PTGS1, RAF1, RET, S100A1, S100B, TIMP1, TP53, CD163, PPT2,
ZHX2, CD274, TLR7, SEMA6A
